positive regulation of immunoglobulin production (GO:0002639)
Mus musculus, miEAA, GO Annotations indirect mature

microRNAs (52):
mmu-miR-129-2-3p, mmu-miR-1896, mmu-miR-3103-3p, mmu-miR-211-5p, mmu-miR-717, mmu-miR-129-1-3p, mmu-miR-125a-5p, mmu-miR-582-3p, mmu-let-7i-5p, mmu-miR-98-5p, mmu-miR-146a-5p, mmu-miR-34a-5p, mmu-miR-425-5p, mmu-miR-3071-5p, mmu-miR-127-3p, mmu-miR-1192, mmu-miR-1897-5p, mmu-miR-223-3p, mmu-miR-335-3p, mmu-miR-466l-3p, mmu-miR-3473c, mmu-miR-384-3p, mmu-miR-692, mmu-let-7a-5p, mmu-miR-410-5p,
mmu-miR-188-5p, mmu-miR-34b-5p, mmu-miR-882, mmu-miR-185-5p, mmu-miR-3473a, mmu-miR-181a-5p, mmu-miR-129-5p, mmu-miR-26a-5p, mmu-miR-487b-3p, mmu-miR-151-5p, mmu-miR-297a-5p, mmu-miR-362-3p, mmu-miR-142a-3p, mmu-miR-297b-5p, mmu-miR-204-5p, mmu-miR-297c-5p, mmu-miR-329-3p, mmu-miR-128-3p, mmu-miR-5101, mmu-miR-134-5p, mmu-miR-3065-5p, mmu-miR-5119, mmu-miR-17-5p, mmu-miR-181b-5p, mmu-miR-27a-3p,
mmu-let-7e-5p, mmu-miR-495-3p
